# RELACATIB

Organism: Homo sapiens
Source: Probes & Drugs

Targets (5):
- CTSL (cathepsin L): inhibitor; biochemical pActivity 10.17; cellular pActivity 8.02
- CTSK (cathepsin K): inhibitor; covalent; biochemical pActivity 9.39; cellular pActivity 7.66
- CTSS (cathepsin S): biochemical pActivity 8.8; cellular pActivity 8.1
- CTSB (cathepsin B): biochemical pActivity 7.89; cellular pActivity 7.85
- CTSV (cathepsin V): inhibitor; biochemical pActivity 10.28; cellular pActivity 7.15
